Organism: Homo sapiens
Source: Enrichr library Reactome 2022
Set type: genes taking part in a curated pathway
Resource: https://reactome.org/download-data

Genes (18):
FGB, S100A8, TLR6, LY96, GSDMD, FGA, S100A9, TLR4, NDUFA2, FGG, HMGB1, CD36, TLR2, LBP, GSDME, TLR1, S100A1, APOB

Gene list: Regulation Of TLR By Endogenous Ligand R-HSA-5686938
